Gene list: PMC7116965-mmc3.xls-BC NR3C1-Symbol NR3C1
Species: Homo sapiens
Database: Enrichr library Rummagene transcription factors
Study: PMC7116965
Set type: gene sets mined from supplementary tables of open-access papers
Resource: https://rummagene.com/

Genes (47):
AHCYL1, ARHGEF12, ATM, ATP5F1A, BRAF, CACNA1C, CACNA1H, CACNB1, CACNG2, CBLB, CDK2, CDKN1A, DUSP2, DUSP6, FGF13, FGF16, FGF8, GAB2, GAB4, HDC, IL2, IL6ST, ITGA3, ITGA7, MAP3K2,
MAP3K6, MAX, MECOM, MINK1, MPO, MYH9, NDUFC1, NFATC4, PAK1, PAK3, PGM1, PIK3R5, PLD1, POLR3C, SKP2, SNAP25, SPRY4, STX16, TGFBR1, TYR, VAMP5, VCL
